substrate-dependent cell migration, cell extension
Dictyostelium discoideum, Gene Ontology annotations

The formation of a cell surface protrusion, such as a lamellipodium or filopodium, at the leading edge of a migrating cell.

Identifier: GO:0006930
Synonyms: substrate-bound cell migration, cell extension
Parent terms: is a plasma membrane bounded cell projection assembly; part of substrate-dependent cell migration
Aspect: biological process
Evidence codes: IDA direct assay

Genes annotated directly (1):
- mhcA (myosin II heavy chain): involved in, IDA (regulates nucleocytoplasmic transport) PMID:37987147
